Relations of Homo sapiens GNPNAT1 in curated interaction databases, through Pathway Commons

GNPNAT1 interacts with ADSS2 (BioGRID) [PMID 26344197]; AGR2 (BioGRID) [PMID 30575818]; ASPDH (BioGRID) [PMID 26344197]; C1QA (IntAct/BioGRID) [PMID 21988832]; FABP1 (IntAct/BioGRID) [PMID 28514442, 33961781]; FH (BioGRID) [PMID 26344197]; GPD1 (BioGRID) [PMID 26344197]; GPD1L (BioGRID) [PMID 26344197]; HNRNPH1 (BioGRID) [PMID 26760575]; HSD17B6 (IntAct/BioGRID) [PMID 28514442]; IDH2 (BioGRID) [PMID 35831314]; MAPT (IntAct/BioGRID) [PMID 28514442, 33961781]; MCM2 (BioGRID) [PMID 25963833]; MRPL4 (IntAct/BioGRID) [PMID 28514442]; MSRB2 (BioGRID) [PMID 33961781]; MYC (BioGRID) [PMID 29467282]; NAGK (IntAct/BioGRID) [PMID 21988832]; NFKBIA (IntAct/BioGRID) [PMID 28514442]; NTNG1 (BioGRID) [PMID 33961781]; OR5F1 (IntAct/BioGRID) [PMID 28514442, 33961781]; PCBP2 (BioGRID) [PMID 26344197]; PSMB8 (IntAct/BioGRID) [PMID 32296183]; RDH5 (IntAct/BioGRID) [PMID 28514442]; TRIM67 (BioGRID) [PMID 36215168]; UBE2N (BioGRID) [PMID 26344197].
GNPNAT1 interacts with VCL (BioGRID) [PMID 35831314]; ZRANB1 (BioGRID) [PMID 35944360].